Relations of Homo sapiens POLR2G in curated interaction databases, through Pathway Commons

POLR2G interacts with ASB6 (BioGRID) [PMID 33961781]; ATF7IP (HPRD) [PMID 10777215]; BCL2L15 (IntAct/BioGRID) [PMID 32296183]; BRCA1 (BioGRID/HPRD) [PMID 10725406, 22990118]; BRD4 (BioGRID) [PMID 32416067]; C22orf15 (IntAct/BioGRID) [PMID 32296183]; CCNH (IntAct) [PMID 33707221]; CDC73 (IntAct/BioGRID) [PMID 26496610]; CDK19 (BioGRID) [PMID 24981860]; CDK7 (IntAct) [PMID 33707221]; CIB3 (IntAct/BioGRID) [PMID 32296183]; CNTNAP2 (IntAct/BioGRID) [PMID 32296183]; COX6B1 (IntAct/BioGRID) [PMID 26496610]; CRCP (BioGRID) [PMID 24981860]; CTDP1 (IntAct/BioGRID) [PMID 26186194, 26496610, 28514442, 33961781, 35271311, 35831314]; CTR9 (IntAct/BioGRID) [PMID 26496610]; DCAF15 (BioGRID) [PMID 31452512]; DCPS (BioGRID) [PMID 29478914]; DDX54 (IntAct/BioGRID) [PMID 21988832]; DES (IntAct/BioGRID) [PMID 32296183]; DNAAF10 (BioGRID) [PMID 24981860]; DUSP29 (IntAct/BioGRID) [PMID 32296183]; DUX4 (IntAct/BioGRID) [PMID 26816005]; EIF2S1 (BioGRID) [PMID 26344197]; EIF3D (IntAct/BioGRID) [PMID 32296183].
POLR2G interacts with EIF4A3 (IntAct/BioGRID) [PMID 32296183]; ELL (BioGRID) [PMID 9268387]; ELOA (BioGRID) [PMID 16957778]; ELOF1 (BioGRID) [PMID 34108663]; EPAS1 (IntAct/BioGRID) [PMID 24981860]; ERCC2 (IntAct/DIP) [PMID 27193682, 33707221]; ERCC3 (IntAct/DIP) [PMID 27193682, 33707221]; ERCC6 (BioGRID) [PMID 32355176]; ESR1 (BioGRID) [PMID 16957778]; ESR2 (BioGRID) [PMID 29509190]; EWSR1 (HPRD) [PMID 9704926]; FAM168A (BioGRID) [PMID 33961781]; FNDC4 (IntAct/BioGRID) [PMID 21988832]; FOSL2 (IntAct/BioGRID) [PMID 32296183]; GPKOW (IntAct/BioGRID) [PMID 32296183]; GPN1 (IntAct/BioGRID) [PMID 24981860, 26186194, 26496610, 28514442, 33961781]; GPN3 (IntAct/BioGRID) [PMID 26186194, 26496610, 28514442, 33961781]; GTF2A1 (IntAct/DIP) [PMID 27193682, 33707221]; GTF2A2 (IntAct/DIP) [PMID 27193682, 33707221]; GTF2B (IntAct/DIP/BioGRID) [PMID 26496610, 27193682, 33707221, 35271311, 35831314]; GTF2E1 (IntAct/DIP/BioGRID) [PMID 27193682, 33707221, 35831314]; GTF2E2 (IntAct/DIP/BioGRID) [PMID 27193682, 33707221, 35831314]; GTF2F1 (IntAct/DIP/BioGRID) [PMID 26496610, 27193682, 33707221, 35271311, 35831314]; GTF2F2 (IntAct/DIP/BioGRID) [PMID 17643375, 26496610, 27193682, 33707221, 35831314]; GTF2H1 (IntAct) [PMID 33707221].
POLR2G interacts with GTF2H2 (IntAct/DIP) [PMID 27193682, 33707221]; GTF2H3 (IntAct/DIP) [PMID 27193682, 33707221]; GTF2H4 (IntAct/DIP) [PMID 27193682, 33707221]; GTF2H5 (IntAct/DIP) [PMID 27193682, 33707221]; HOXC5 (IntAct/BioGRID) [PMID 32296183]; INTS3 (BioGRID) [PMID 20133760]; INTS5 (BioGRID) [PMID 20133760]; INTS6 (BioGRID) [PMID 20133760]; KIF1C (IntAct/BioGRID) [PMID 26496610]; KIF5B (IntAct/BioGRID) [PMID 32296183]; LEO1 (IntAct/BioGRID) [PMID 26496610]; LIN28A (IntAct) [PMID 34816099]; LMO2 (IntAct/BioGRID) [PMID 28514442, 32296183, 33961781]; MAPK1 (IntAct/BioGRID) [PMID 32296183]; MCM10 (IntAct/BioGRID) [PMID 26496610]; MCM3AP (IntAct/BioGRID) [PMID 21988832]; MCPH1 (BioGRID) [PMID 29150431]; MED1 (IntAct/BioGRID) [PMID 24981860, 26496610]; MED10 (IntAct/BioGRID) [PMID 15175163, 24981860, 33707221]; MED11 (IntAct/BioGRID) [PMID 24981860, 33707221]; MED12 (BioGRID) [PMID 24981860]; MED13 (BioGRID) [PMID 24981860]; MED13L (BioGRID) [PMID 24981860]; MED14 (IntAct/BioGRID) [PMID 24981860, 26496610, 33707221, 33961781]; MED15 (IntAct/BioGRID) [PMID 26496610, 33707221].
POLR2G interacts with MED16 (IntAct/BioGRID) [PMID 26496610, 33707221]; MED17 (IntAct/BioGRID) [PMID 24981860, 26186194, 26496610, 33707221, 33961781]; MED18 (IntAct/BioGRID) [PMID 24981860, 26496610, 33707221]; MED19 (IntAct/BioGRID) [PMID 15175163, 21729782, 24981860, 33707221]; MED20 (IntAct/BioGRID) [PMID 24981860, 33707221]; MED21 (IntAct/BioGRID) [PMID 24981860, 26496610, 33707221]; MED22 (IntAct/BioGRID) [PMID 24981860, 33707221]; MED23 (IntAct) [PMID 33707221]; MED24 (IntAct) [PMID 33707221]; MED25 (IntAct) [PMID 33707221]; MED26 (IntAct/BioGRID) [PMID 15175163, 21729782, 24981860, 26186194, 26496610, 28514442 and 1 more]; MED27 (IntAct/BioGRID) [PMID 24981860, 33707221]; MED28 (IntAct/BioGRID) [PMID 15175163, 24981860, 33707221]; MED29 (IntAct/BioGRID) [PMID 15175163, 26496610, 33707221]; MED30 (IntAct/BioGRID) [PMID 24981860, 26186194, 28514442, 33707221, 33961781]; MED31 (IntAct/BioGRID) [PMID 24981860, 26496610, 33707221]; MED4 (IntAct/BioGRID) [PMID 24981860, 26496610, 33707221]; MED6 (IntAct/BioGRID) [PMID 24981860, 26496610, 33707221]; MED7 (IntAct/BioGRID) [PMID 24981860, 33707221]; MED8 (IntAct/BioGRID) [PMID 24981860, 33707221]; MED9 (IntAct/BioGRID) [PMID 15175163, 24981860, 33707221, 35271311]; MNAT1 (IntAct) [PMID 33707221]; MOGS (IntAct/BioGRID) [PMID 26496610]; MYOD1 (IntAct/BioGRID) [PMID 21988832]; MYZAP (BioGRID) [PMID 24981860, 26186194, 26496610, 28514442, 33961781].
POLR2G interacts with NASP (IntAct/BioGRID) [PMID 26496610]; NEURL4 (IntAct) [PMID 29426014]; NOTCH2NLA (IntAct/BioGRID) [PMID 21988832]; NTRK2 (IntAct/BioGRID) [PMID 21988832]; NUDCD1 (IntAct) [PMID 29021621]; OSGIN1 (IntAct/BioGRID) [PMID 32296183]; PAF1 (IntAct/BioGRID) [PMID 26496610]; PAICS (IntAct/BioGRID) [PMID 26496610]; PARVG (IntAct/BioGRID) [PMID 32296183]; PCNA (DIP) [PMID 18562274]; PDIA5 (BioGRID) [PMID 26344197]; PDRG1 (BioGRID) [PMID 24981860]; PFDN2 (BioGRID) [PMID 24981860]; PHF1 (BioGRID) [PMID 23273982]; PHRF1 (BioGRID) [PMID 32460013]; PIH1D1 (IntAct/BioGRID) [PMID 24981860, 26186194, 28514442, 28515276, 33961781]; PIK3CA (IntAct) [PMID 34591642]; POLR1A (BioGRID) [PMID 24981860]; POLR1B (BioGRID) [PMID 24981860]; POLR1C (IntAct/BioGRID) [PMID 24981860, 32296183]; POLR1D (BioGRID) [PMID 24981860]; POLR1E (BioGRID) [PMID 24981860]; POLR1G (BioGRID) [PMID 24981860]; POLR1H (BioGRID) [PMID 24981860]; POLR2A (BIND/IntAct/DIP/BioGRID/HPRD) [PMID 9201987, 10725406, 18562274, 19240132, 24981860, 26186194 and 8 more].
POLR2G interacts with POLR2B (IntAct/DIP/BioGRID/HPRD) [PMID 10725406, 17643375, 18562274, 24981860, 26186194, 26496610 and 6 more]; POLR2C (BIND/IntAct/DIP/BioGRID/HPRD) [PMID 9201987, 10725406, 18562274, 24981860, 26344197, 26496610 and 6 more]; POLR2D (BIND/IntAct/DIP/BioGRID/HPRD) [PMID 10567706, 10725406, 16282592, 18562274, 22939629, 24981860 and 9 more]; POLR2E (BIND/IntAct/DIP/BioGRID/HPRD) [PMID 9201987, 10567706, 10725406, 18562274, 24981860, 26344197 and 7 more]; POLR2F (IntAct/DIP/BioGRID/HPRD) [PMID 9201987, 10725406, 24981860, 26186194, 26496610, 27193682 and 3 more]; POLR2H (BIND/IntAct/DIP/BioGRID/HPRD) [PMID 9201987, 10725406, 24981860, 26496610, 27193682, 28514442 and 4 more]; POLR2I (IntAct/DIP/BioGRID/HPRD) [PMID 10725406, 18562274, 24981860, 26186194, 26496610, 27193682 and 4 more]; POLR2J (IntAct/DIP/BioGRID/HPRD) [PMID 10725406, 15282305, 17643375, 24981860, 26186194, 26496610 and 5 more]; POLR2K (IntAct/DIP/BioGRID/HPRD) [PMID 9201987, 10725406, 24981860, 27193682, 33707221, 35271311 and 1 more]; POLR2L (IntAct/DIP/BioGRID/HPRD) [PMID 9201987, 10725406, 24981860, 26186194, 26344197, 27193682 and 3 more]; POLR2M (IntAct/BioGRID) [PMID 24981860, 26186194, 26496610, 28514442, 33961781]; POLR3A (BioGRID) [PMID 24981860]; POLR3B (BioGRID) [PMID 24981860]; POLR3D (BioGRID) [PMID 24981860]; POLR3E (BioGRID) [PMID 24981860]; POLR3H (BioGRID) [PMID 24981860]; POLR3K (BioGRID) [PMID 24981860]; PPP1R2 (BioGRID) [PMID 26344197]; PRKN (BioGRID) [PMID 35256949]; PRKRA (IntAct/BioGRID) [PMID 21988832]; PSMB8 (IntAct/BioGRID) [PMID 32296183]; PSMB9 (BioGRID) [PMID 16957778]; PUS7 (BioGRID) [PMID 26344197]; RAD23A (BioGRID) [PMID 19292762]; RAD51 (DIP) [PMID 18562274].
POLR2G interacts with RECQL4 (BioGRID) [PMID 29229926]; RECQL5 (IntAct/DIP/BioGRID) [PMID 18562274, 24981860, 26186194, 26496610, 28514442, 33961781]; RNF2 (BioGRID) [PMID 24457600]; RNGTT (IntAct/BioGRID) [PMID 24981860, 27880917, 29395067]; RPAP1 (BioGRID) [PMID 32985767]; RPAP2 (IntAct/BioGRID) [PMID 17643375, 24981860, 26186194, 26496610, 28514442, 33961781]; RPAP3 (BioGRID) [PMID 24981860]; RPRD1A (IntAct/BioGRID) [PMID 24981860, 26186194, 28514442, 33961781]; RPRD1B (IntAct/BioGRID) [PMID 24981860, 26186194, 28514442, 33961781]; RPRD2 (IntAct/BioGRID) [PMID 24981860, 26186194, 26496610, 28514442, 33961781]; SCAF1 (IntAct/BioGRID) [PMID 24981860, 26186194, 28514442, 33961781]; SCAF4 (BioGRID) [PMID 24981860]; SETX (IntAct/BioGRID) [PMID 26496610]; SIRT6 (BioGRID) [PMID 34244565]; SLX4 (IntAct) [PMID 19596235]; SMAD3 (IntAct/BioGRID) [PMID 26496610]; SNRPA (BioGRID) [PMID 35271311]; SNRPC (BioGRID) [PMID 35271311]; SNRPF (BioGRID) [PMID 35271311]; SRC (BioGRID) [PMID 16957778]; SSRP1 (BioGRID) [PMID 35271311]; STK19 (BIND/IntAct/BioGRID/HPRD) [PMID 14667819]; SUPT5H (IntAct/BioGRID) [PMID 26496610, 35271311]; TAF15 (BioGRID/HPRD) [PMID 9488465]; TBP (IntAct/DIP) [PMID 27193682, 33707221].
POLR2G interacts with TCEA1 (IntAct/DIP/BioGRID) [PMID 26496610, 27193682]; TNNC1 (IntAct/BioGRID) [PMID 21988832]; TOP1 (BioGRID) [PMID 35271311]; TPT1 (BioGRID) [PMID 28846114]; TRAPPC2L (IntAct/BioGRID) [PMID 32296183]; TRIM14 (BioGRID) [PMID 29053956]; TRIM68 (IntAct/BioGRID) [PMID 32296183]; TSEN15 (IntAct/BioGRID) [PMID 32296183]; UPRT (IntAct/BioGRID) [PMID 32296183]; URI1 (BioGRID) [PMID 24981860]; USP44 (IntAct/BioGRID) [PMID 19615732]; USP45 (IntAct/BioGRID) [PMID 19615732]; UXT (BioGRID) [PMID 24981860]; VHL (BioGRID) [PMID 12912922, 24981860]; WDR48 (IntAct/BioGRID) [PMID 19615732]; WWOX (BioGRID) [PMID 24550385]; WWP1 (BioGRID) [PMID 33961781]; WWP2 (BioGRID) [PMID 31048545, 33961781]; XPO1 (BioGRID) [PMID 26673895]; ZFP36L2 (BioGRID) [PMID 29449217]; ZNF410 (IntAct/BioGRID) [PMID 32296183].
POLR2G is affected by magnesium(2+) (IntAct) [PMID 9852112, 14681455, 16769904, 30190596]; zinc(2+) (IntAct) [PMID 9852112, 14681455, 16769904, 30190596].
POLR2G is in a complex with BRCA1 (CORUM) [PMID 9159119, 10725406]; CTDP1 (CORUM) [PMID 15282305]; ERCC2 (CORUM) [PMID 9159119, 9305922]; ERCC3 (CORUM) [PMID 9159119, 9305922]; GTF2B (CORUM) [PMID 9159119, 9305922, 15282305]; GTF2E1 (CORUM) [PMID 9159119, 9305922]; GTF2E2 (CORUM) [PMID 9159119, 9305922]; GTF2F1 (CORUM) [PMID 9159119, 9305922, 15282305]; GTF2F2 (CORUM) [PMID 9159119, 9305922, 15282305]; GTF2H1 (CORUM) [PMID 9159119, 9305922]; GTF2H2 (CORUM) [PMID 9159119, 9305922]; GTF2H3 (CORUM) [PMID 9159119, 9305922]; GTF2H4 (CORUM) [PMID 9159119, 9305922]; MED21 (CORUM) [PMID 9159119]; POLR2A (IntAct/CORUM) [PMID 9159119, 9305922, 9852112, 10725406, 14681455, 15282305 and 2 more]; POLR2B (IntAct/CORUM) [PMID 9159119, 9305922, 9852112, 10725406, 14681455, 15282305 and 2 more]; POLR2C (IntAct/CORUM) [PMID 9159119, 9305922, 9852112, 10725406, 14681455, 15282305 and 2 more]; POLR2D (IntAct/CORUM) [PMID 9159119, 9305922, 9852112, 10725406, 14681455, 15282305 and 2 more]; POLR2E (IntAct/CORUM) [PMID 9159119, 9305922, 9852112, 10725406, 14681455, 15282305 and 2 more]; POLR2F (IntAct/CORUM) [PMID 9159119, 9305922, 9852112, 10725406, 14681455, 15282305 and 2 more]; POLR2H (IntAct/CORUM) [PMID 9159119, 9305922, 9852112, 10725406, 14681455, 15282305 and 2 more]; POLR2I (IntAct/CORUM) [PMID 9159119, 9305922, 9852112, 10725406, 14681455, 15282305 and 2 more]; POLR2J (IntAct/CORUM) [PMID 9159119, 9305922, 9852112, 10725406, 14681455, 15282305 and 2 more]; POLR2K (IntAct/CORUM) [PMID 9159119, 9305922, 9852112, 10725406, 14681455, 15282305 and 2 more]; POLR2L (IntAct/CORUM) [PMID 9159119, 9305922, 9852112, 10725406, 14681455, 15282305 and 2 more].
POLR2G is in a complex with POLR2M (IntAct) [PMID 14681455, 16769904, 30190596]; RPAP1 (CORUM) [PMID 15282305]; TBP (CORUM) [PMID 9159119, 9305922].